# ANKRD13A

Organism: Homo sapiens
Source: Enrichr library BioPlex 2017
Set type: proteins that physically interact with the named protein or belong to its complex
Resource: http://bioplex.hms.harvard.edu/

Genes (13):
ARRDC1, ASB7, CSNK1G3, CTDSP2, ENTREP1, ENTREP3, ERGIC3, FAM153B, IZUMO1, KCNIP2, LDLRAD4, RALB, ZDHHC11
